Organism: Homo sapiens
Source: Enrichr library CellMarker Augmented 2021
Set type: marker genes of a cell type
Resource: http://biocc.hrbmu.edu.cn/CellMarker/

Genes (9):
ABCG2, CD34, ENG, MCAM, NGFR, PECAM1, PROM1, PTPRC, VWF

Gene list: Endothelial cell:Adipose Tissue
